# positive regulation of tumor necrosis factor-mediated signaling pathway

Organism: Homo sapiens
Source: miEAA, miRPathDB GO Biological process mature

microRNAs (3):
- hsa-miR-181a-5p
- hsa-miR-34a-5p
- hsa-miR-378a-3p
